# chemical compound accumulation: increased (farnesol)

Organism: Candida albicans SC5314
Source: Candida Genome Database phenotype annotations

Genes whose perturbation gives this phenotype (3):
- ERG6 (sterol 24-C-methyltransferase): reduction of function, homozygous diploid, classical genetics, 11.82-fold more than WT PMID:37160123
- TUP1 (chromatin-silencing transcriptional regulator): null, homozygous diploid, classical genetics PMID:18424510
- NRG1 (Nrg1p): null, homozygous diploid, classical genetics PMID:18424510

Parent terms: is a chemical compound accumulation: increased
